BAT3 complex
Homo sapiens, Gene Ontology annotations

A protein complex found in mammals that transfers tail-anchored (TA) proteins from SGTA to GET3 (ASNA1/TRC4) for targeting to the endoplasmic reticulum membrane. Also chaperones polypeptides from the endoplasmic reticulum retrotranslocation machinery to the proteasome, maintaining the solubility of substrates to improve ER-associated protein degradation (ERAD). Consists of BAG6 (BAT3) and its cofactors GET4 (TRC35) and UBL4A.

Identifier: GO:0071818
Synonyms: Bag6 complex; BAG6-UBL4A-TRC35 complex
Parent terms: is a ER membrane insertion complex
Aspect: cellular component
Evidence codes: IBA biological aspect of ancestor; IDA direct assay; IPI physical interaction

Genes annotated directly (3):
- BAG6 (BAG cochaperone 6): part of, IDA PMID:20676083; IDA PMID:21636303; IDA PMID:25535373; IPI PMID:25535373; 1 more
- GET4 (guided entry of tail-anchored proteins factor 4): part of, IDA PMID:20676083; IDA PMID:21636303; IDA PMID:25535373; IPI PMID:25535373; 1 more
- UBL4A (ubiquitin like 4A): part of, IDA PMID:20676083; IDA PMID:21636303; IDA PMID:25535373; IPI PMID:25535373; 1 more
